# Elk1

Organism: Mus musculus
Source: miEAA, miRTarBase mature

microRNAs (8):
- mmu-miR-1896
- mmu-miR-27b-3p
- mmu-miR-3064-5p
- mmu-miR-129-1-3p
- mmu-miR-143-3p
- mmu-miR-3085-3p
- mmu-miR-129-2-3p
- mmu-miR-150-5p
